Pathway: PI3K events in ERBB4 signaling
Species: Rattus norvegicus
Database: Reactome, Enrichment Map gene sets
Identifier: 10185913
Note: members projected from human orthologs

Genes (8):
Btc, Erbb4, Ereg, Hbegf, Nrg2, Nrg3, Pik3ca, Pik3r1
